# xylan 1,4-beta-xylosidase activity

Organism: Dictyostelium discoideum
Source: Gene Ontology annotations
Aspect: molecular function
Evidence codes: IEA electronic annotation

Catalysis of the hydrolysis of (1->4)-beta-D-xylans so as to remove successive D-xylose residues from the non-reducing termini.

Genes annotated directly (1):
- DDB_G0288289 (beta-xylosidase-like protein): enables, IEA

Identifier: GO:0009044
Parent terms: is a xylanase activity
